Organism: Arabidopsis thaliana
Source: AGRIS AtRegNet

Confirmed direct targets, PMID 25533953 (3):
- GLP10 (germin-like protein 10)
- PGSIP1 (plant glycogenin-like starch initiation protein 1)
- REV (Homeobox-leucine zipper family protein / lipid-binding START domain-containing protein)

Transcription factor: AT1G01260
